# NEDD1

Organism: Homo sapiens
Source: miEAA, miRTarBase mature

microRNAs (9):
- hsa-miR-6884-3p
- hsa-miR-513c-3p
- hsa-miR-513a-3p
- hsa-miR-215-5p
- hsa-miR-587
- hsa-miR-192-5p
- hsa-miR-4282
- hsa-miR-3606-3p
- hsa-miR-548c-3p
